Factor: Mettl3 (methyltransferase 3, N6-adenosine-methyltransferase complex catalytic subunit)
Species: Mus musculus
Database: ChIP-Atlas target genes
Method: ChIP-seq peaks within 1 kb of the transcription start site, averaged over public experiments; at most 1,000 genes are listed

Genes ranked by mean peak score (998):
Erdr1x, Sfi1, Kmt2a, Gm2237, Clcn4, Atxn7l2, Gm3739, Asmt, Sspn, Zfp668, 2610042L04Rik, Dapk3, Dux, Dynlt2a2, Dynlt2a3, H1f2, Oasl1, Tcte3, Ermardl1, Gm3752, Rrs1, Ermardl2, H3c6, H1f3, Haspin,
Fyco1, Smarca5, H3c15, H3c14, Cltc, Flcn, H2ac19, H2ac18, H4f16, Ifna13, Fam53c, Gm3636, Ganab, Gm3667, Ap1g1, Pdf, Timmdc1, H1f4, Rps29, Mrpl12, Gm13285, Pxk, Zfp978, H2bc4, H2ac6,
H2bc18, Tssk6, Ndufa13, H4c18, Hmgxb4, H2bc6, Setd5, Stmn1, H4c12, Tmem267, H3c7, H1f5, Ndfip2, Tmem179b, H1f1, B3gnt9, Xtbd1, Phf10, Thoc1, H3c3, Cpsf1, Dhrs13, Tex14, Gm13276, Eapp,
Ier2, Nap1l5, Pibf1, Dis3, H3c13, Ccdc88a, Neto2, Dffb, Gtf3c6, Gm10406, Gm51573, Tyw5, Maip1, Meiosin, H4c9, Znrf1, Ncbp3, H4c17, Ddx4, Gm13290, Gm13289, Hjurp, A730008H23Rik, Hspe1, Hspd1,
Ss18, Gm13287, Dars1, Rubcn, Fyttd1, Foxj3, Asah1, Klf5, Ppp2r5a, Urgcp, Rab33b, Rbm26, Fut8, Hdac2, Pdia5, H2bc12, H2ac12, Ermard, Ercc6l2, Trim41, Commd1, Tut7, Frg2f1, Phip, Ttc14,
Zc3h10, Gm13275, Dcp1a, Plagl1, Gm3411, Vps37a, Cnot7, Pemt, Duxbl1, Kmt5b, H2bc24, H2bc23, H2ac24, H2ac23, Kbtbd7, Psmd3, Ptdss1, Mterf3, Zfand3, Tsnax, Zdhhc6, Vti1a, Denr, Exosc6, Smarce1,
Ube2b, Eif1ad, Banf1, Mycbp2, Srp19, Polg2, Zfp280d, Mzt1, Bora, Ndufs7, Sdha, Ccdc127, Selenot, Crebzf, Ints10, Zfp523, Kansl1, Nfat5, Notch2, Rasal2, Btbd8, Nras, Utp4, Derpc, Chtf8,
Cdk8, Bod1, Erlec1, Asb3, Gid4, Kdm3a, Poldip3, Atrnl1, Stk31, Kbtbd6, Spata1, Gng5, Uchl3, Ubtd2, Supt16, Cdca7l, Adnp, Galnt10, Zfp268, Ythdf2, Ppp3cb, Anapc11, Alyref, H3f3b, Wscd1,
Atxn2l, H2-Q8, H2-Q6, Secisbp2, Micu2, Spata22, Gabpb1, Dpy19l4, Esyt2, Ssh2, Agpat5, Zfp996, Prdm10, Cdk12, Taf15, Cc2d1a, Brme1, Hps5, Gtf2h1, Mmaa, Mtss2, Lamp1, 1700025G04Rik, Srek1ip1, Cwc27,
Yap1, Nsfl1c, Asxl1, Sertad2, Usp3, Dennd6b, Ca7, P3h4, Zrsr2-ps1, Gtf2f2, Srgap3, Iffo1, Tmed4, Trmo, 2300009A05Rik, Sugct, Mplkip, Gm3264, Sipa1l1, Pip5k1c, H2ax, Vamp4, Utp18, Mbtd1, Zdhhc2,
Nfyc, Prpsap1, Ublcp1, Ndel1, Ctnna3, Riok1, Cage1, Fbxl3, Srsf7, Fkbp10, Piezo1, Specc1, Crtac1, Phkb, Itfg1, Vwa8, Tm2d2, Adam9, Cmc2, Cenpn, Ube2g1, Cox20, Nprl3, Stxbp4, Cox11,
Cpe, Ssrp1, Obi1, Slain1, Drg1, Btbd9, Pex39, Galnt7, Atg7, Ddhd2, Clk4, BC049762, Suz12, Man2c1, Zfp82, Trir, Krit1, Ankib1, Thap1, Cep350, Map3k3, Mfap3l, Kdm3b, H3c10, Morc2a,
Dctn6, Anapc10, Abce1, Mettl9, Dstyk, Ankrd37, Yod1, Trim37, Exd1, Chp1, Rnf170, Hook3, Taok1, Gls, Yipf2, Timm29, Relt, Kctd5, Chmp6, Cenpu, C2cd2, Dnaja2, Tnpo3, Rbm39, Nup133,
Pih1d2, Nkapd1, Slc6a16, Zkscan8, Tbcd, Dcaf10, Zfp984, E030030I06Rik, Ankrd13a, Akt2, Cep104, Zc3h15, Lrrfip2, Srsf1, Fus, Fnta, Amdhd2, Fam117a, Dis3l2, Ccnyl1, Ccdc91, Raet1a, Atf7, Urb2, Taf5l,
Nudcd3, Snapc5, Rpn2, Mroh8, Ivns1abp, Etv4, Opa1, Naa16, Vmp1, Ptrh2, Rnf38, Cep68, Setd6, Upf3a, Ddx52, Champ1, Ints7, Fubp1, Dtl, Dnajb4, Nat10, Adprs, Ctnna1, Tecr, Srek1,
Dhx40, Dnajb1, Atp6v1h, Btbd6, Xpnpep3, St13, Pcyt1a, Pafah1b1, Kansl3, Mrpl21, Ighmbp2, Cyld, Ndrg3, Kctd12, Abl2, Cdyl2, Ttc32, Rchy1, Faf1, Blmh, Zc3h6, Tubd1, Rps6kb1, Phlpp2, Tmem134,
Psph, H4c4, Cct6a, Aip, Vmn2r4, Fa2h, Vps35, Orc6, Ccdc85c, Armc8, Tcf12, Calm2, Hint3, Pdpr, Srsf12, Rbpms, Gatad2a, AU041133, Dnajc1, Prmt7, Letmd1, Wdhd1, Socs4, Lamc1, Xpo4,
H4c11, Gabrb2, Coa6, Mettl16, 4930447C04Rik, Mtf2, Zfp202, Txnl4b, Pus10, Dhx38, H4c8, Gne, Zfp3, Zfp62, Tom1, Hectd1, Mob4, Dennd5b, Rhbdd3, Ewsr1, Cdc42se2, Prdx1, Gmcl1, Clcn3, Slc35e2,
Gpatch8, Rpgrip1l, Rasa3, Fto, Cct4, Mtbp, Mrpl13, Mpp7, Oga, Tmco1, Coq9, Ciapin1, Ywhae, Raet1e, Raph1, Spred1, Cops7a, Cnih3, Sdf4, Dse, Cul3, B3galt6, Ccni, 2010109A12Rik, Arf4,
Creb1, Gtpbp4, Akap10, H2bc7, H2ac7, Dynlt1b, Heatr6, Shmt1, Fbxo25, Zfp617, Ugp2, Rhot1, Ppp1r7, Pask, Fgfbp3, Vps4a, Sod2, Myh14, Eed, Ankrd17, Ube2z, Ilkap, Ulk2, Ubb, Ciao2b,
Zfp964, Scrib, Ndufs1, Eef1b2, Med11, Pcmt1, Epn1, Zfp398, Ube2q1, Tex30, Spice1, Qrich1, Ggnbp2, Boll, Pard3, Magi1, Akap1, Timm17a, Sugp2, Armc6, Ptpn4, Zfat, Cdk6, Vps13b, Sco1,
Adprm, Hnrnpa0, Nufip2, Ddx18, 5730455P16Rik, Dus2, Ddx28, Rad23b, Nptx2, Leprotl1, Cln5, Acyp1, Hsph1, Dlc1, Ppp2ca, Paip2, Slc33a1, Fxr2, Mios, Slbp, Zfp672, Zfp493, Ipo9, Zfp341, Trp53bp2,
Cops3, Ssbp2, Rbm4b, Casc3, Smg7, Cacng3, Cep78, Usp37, Sart3, Mxi1, Cnot9, Epc1, Ankfy1, Tesmin, Tbc1d4, Pex3, Nup50, Adat2, Tex19.1, Rel, Rb1cc1, Prdm15, Ap1m1, Tsen54, Tmem192,
Senp8, Ndufaf7, Myo9a, Cebpz, Opn3, Ccdc57, Sox13, Sptb, Spaca1, Impact, Fem1b, Abhd16a, Ube2j2, Osbpl1a, Zfp850, Enah, Nuf2, Retreg2, Cnppd1, Lacc1, Gosr2, Ccdc122, Arhgef12, Spg7, Tpgs2,
AW554918, Atp5mc2, Dchs1, Tmem250, Rbl1, Mrpl1, Rc3h2, Fbxo22, Zxdc, Tsen15, Dnah8, Sik2, Sppl2a, Dnaja1, Aig1, Vrk2, Dync1li2, E4f1, Ptp4a2, H2bc22, H2ac22, Rps27l, Pfkm, Brd10, Fchsd2,
Ankrd12, Rfc3, Itfg2, Elk4, Rars2, Orc3, Wdr45b, Myl12b, Med13, Cox5b, Atl2, Pskh1, Endov, Eci1, Gm3696, Micu3, H2-Q9, H2-Q7, Ndufb3, Hycc2, 1700066M21Rik, Raet1d, Marchf3, Idh1, Zbtb35,
Desi2, Ankrd46, Pam, Caprin2, Zfp335, Acadl, Minar1, Larp4, Zc2hc1c, Ube2d3, Rnaset2b, Map2k5, Gan, Ddx20, Srsf11, Golga1, Arl15, Tti2, Rnf212b, Utp3, Snurf, Snrpn, Slc22a21, Prkag2, Kat6a,
Ddx42, Cipc, Cdv3, Ccdc47, Als2, Abi1, Tmem144, Ddx39a, Senp1, Erlin2, Akirin1, Prorsd1, Ist1, Pgam5, Ndc80, Maml1, Ap1b1, Zcwpw2, Yeats2, Tlk2, Nek9, Azi2, Fam117b, Zfp11, Mmp15,
Hdhd3, Ndst2, Smc1b, Slc22a23, Sema5b, Atf7ip, Nbeal1, Marchf5, Cpeb3, Stx5a, Grsf1, Tomm20, Sumf2, Gab1, Hikeshi, Gdf1, Abr, Terf2, Rps3a1, Gpn2, Bud13, Atl3, Vcpkmt, Rtn4, Yes1,
Rffl, Tor1aip2, Tor1aip1, Slc25a46, Fut10, Eprs1, Ppp1r3e, Zfp119a, Srp54c, Srp54b, Ddx5, Cep95, Tnrc6c, Tbc1d9, Med23, H3c4, Dus4l, Cog5, Matcap2, Zfp354c, Wsb1, Rapgef6, Mbtps1, Cdk11b, Nnat,
Cr1l, 3110040M04Rik, Vti1b, Ift54, Adam10, Zw10, Zfp281, Pigl, Mtmr9, Cdkn2aip, Sgsm2, Sec62, Polr3b, Lonrf1, Cmtr2, Cfap20, Bbs2, Pradc1, Cct7, Abhd18, Vapa, Mapk14, Slain2, Hnrnpr, Cox7a2,
Zscan20, Map3k7, Gfod2, Tbl1xr1, Ssu72, H2az2, 4930524B15Rik, Pms1, Ormdl1, Sptbn1, E2f6, Otud7b, Atg4c, Tdrp, Pou2f1, Mia2, Inpp5f, Errfi1, Ska3, Pias1, Osgep, Mrpl57, Kctd18, Gm13272, Eif2s2,
Apex1, Zfp991, Tfb2m, Ppil3, Pigw, Nif3l1, Myo19, Man1b1, Cry1, Crk, Cnst, Snrpe, Hnrnpd, Nudt9, Gopc, Chmp3, Zfyve16, Tnpo1, Primpol, Casp3, Tab1, Gar1, Gabpb2, Elmo1, Spcs3,
Ncstn, Copa, Birc2, Ubac2, Slc9d1, Sec63, Rbm5, Npm2, Natd1, Dcun1d2, Ttc17, Snx5, Rabgap1l, Nfkbiz, Mgme1, Lrch3, Crlf3, Zscan18, Zfyve9, Rc3h1, Ubxn8, Tcf25, Med31, Hspb1, 4930563E22Rik,
Zc3h18, Ncoa7, Fbxw11, Etaa1, Tut4, Nvl, Lipt2, Ing2, Cyb5b, Mdn1, Asb7, Trim52, Cd164, 6430548M08Rik, Zbtb2, Myl4, Exoc2, Cdc27, Rgcc, Mrm3, Glod4, Farp2, Ppp2cb, Nae1, Ywhag,
Ube2d2a, Mtus1, Mettl25, Ccdc59, Abcc12, Rad23a, Amz2, Slc25a26, Trim24, Stxbp3, Mms22l, Gorasp2, Chmp2a, Zfp869, Mrps18c, Ino80, Helq, Cnot1, Zfp146, Palb2, Vcf1, Dhodh, Dctn5, Mtnap1, Tbrg1,
Gng12, Eml5, Usp13, Lsm1, Bag4, Akap11, Vps36, Galnt2, Tmem70, Smap2, Rfx1, Pan3, Rap1gap2, Gse1, B3glct, Trip4, Wdr59, Nup54, Kif3a, Chpt1, Cbr4, Ankrd10, Pxylp1, Camsap3, Sugp1,
Mau2, Heatr3, Cep85l, Dclre1b, Ap4b1, Acbd3, Exoc6b, Crebbp, Mrpl30, Mitd1, Dzip3, Cip2a, Dcaf6, Cfap126, Psmd5, Cnpy1, Ccny, Mrpl44, Gclm, Setd2, Septin2, Scamp3, Rnaset2a, Ogdh, Ncoa5,
Itgb1, Hdlbp, Fdxacb1, Eif4a3, Cfap68, Ran, Txnrd3, Dst, Dhrs11, Zfp322a, Zfp1, Spg21, Sox2, Ppp1r10, Rps7, Lrrc59, Rcn2, Fgfr1, Tdrd12, Apc, Glg1, Edc3, Stard9, Pcid2, Cul4a,
Adgrl1, Srrm2, Pdcd11, Naaa, Atp5mk, Gm5617, Spg11, Septin11, Klhl21, Armh3, Mef2a, Ggact, Edem3, Zfp959, Lats1, Frg1, Camkk1, Slc7a6, Frmd5, Zkscan17, Slc25a42, Glo1, Zfp712
